# cellular detoxification

Organism: Homo sapiens
Source: Gene Ontology annotations
Aspect: biological process
Evidence codes: IBA biological aspect of ancestor; IDA direct assay; IEA electronic annotation; IMP mutant phenotype; ISS sequence or structural similarity

Any process carried out at the cellular level that reduces or removes the toxicity of a toxic substance. These may include transport of the toxic substance away from sensitive areas and to compartments or complexes whose purpose is sequestration of the toxic substance.

Genes annotated directly (11):
- SLC29A4 (solute carrier family 29 member 4): involved in, ISS (has target start location external side of plasma membrane; has target end location cytoplasmic side of plasma membrane; has input N-methyl-4-phenylpyridinium; occurs in choroid plexus); IEA
- ABCG2 (ATP binding cassette subfamily G member 2 (JR blood group)): involved in, IDA PMID:9861027
- RAB40B (RAB40B, member RAS oncogene family): involved in, IMP (has input UniProtKB:Q8Z6A7) PMID:22042847
- LANCL1 (LanC like glutathione S-transferase 1): involved in, ISS; IBA; IEA
- RAB29 (RAB29, member RAS oncogene family): involved in, IMP (has input UniProtKB:Q8Z6A7) PMID:22042847
- GSTZ1 (glutathione S-transferase zeta 1): involved in, IDA PMID:20884751
- FABP1 (fatty acid binding protein 1): involved in, IDA PMID:16175609
- AIFM2 (AIF family member 2, ferroptosis suppressor): involved in, IDA (part of vitamin K metabolic process; part of negative regulation of ferroptosis) PMID:35922516
- MT3 (metallothionein 3): involved in, IDA (occurs in neuron) PMID:18554677
- AQP8 (aquaporin 8): involved in, IMP PMID:34292591
- SLC22A2 (solute carrier family 22 member 2): involved in, IDA (has target start location cytoplasmic side of plasma membrane; has target end location external side of plasma membrane; has input N-methyl-4-phenylpyridinium; part of xenobiotic transport; part of cellular detoxification) PMID:9687576

Further genes annotated to more specific terms (104):
- ABCB6 (ATP binding cassette subfamily B member 6 (LAN blood group))
- ADH4 (alcohol dehydrogenase 4 (class II), pi polypeptide)
- ADH5 (alcohol dehydrogenase 5 (class III), chi polypeptide)
- ADK (adenosine kinase)
- AKR1A1 (aldo-keto reductase family 1 member A1)
- AKR1B10 (aldo-keto reductase family 1 member B10)
- ALB (albumin)
- ALDH1A1 (aldehyde dehydrogenase 1 family member A1)
- ALDH2 (aldehyde dehydrogenase 2 family member)
- ALDH3A1 (aldehyde dehydrogenase 3 family member A1)
- ALOX5AP (arachidonate 5-lipoxygenase activating protein)
- AMBP (alpha-1-microglobulin/bikunin precursor)
- APOA4 (apolipoprotein A4)
- APOE (apolipoprotein E)
- APOM (apolipoprotein M)
- ATP7A (ATPase copper transporting alpha)
- ATP7B (ATPase copper transporting beta)
- AUH (AU RNA binding methylglutaconyl-CoA hydratase)
- CAT (catalase)
- CCS (copper chaperone for superoxide dismutase)
- CLIC1 (CLIC family member 1)
- CLIC2 (CLIC family member 2)
- CLYBL (citramalyl-CoA lyase)
- CP (ceruloplasmin)
- CYGB (cytoglobin)
- DUOX2 (dual oxidase 2)
- EPX (eosinophil peroxidase)
- ESD (esterase D)
- GATD1 (glutamine amidotransferase class 1 domain containing 1)
- GPX1 (glutathione peroxidase 1)
- GPX2 (glutathione peroxidase 2)
- GPX3 (glutathione peroxidase 3)
- GPX4 (glutathione peroxidase 4)
- GPX5 (glutathione peroxidase 5)
- GPX6 (glutathione peroxidase 6)
- GPX7 (glutathione peroxidase 7)
- GPX8 (glutathione peroxidase 8 (putative))
- GSR (glutathione-disulfide reductase)
- GSTA1 (glutathione S-transferase alpha 1)
- GSTA2 (glutathione S-transferase alpha 2)
- GSTK1 (glutathione S-transferase kappa 1)
- GSTM1 (glutathione S-transferase mu 1)
- GSTM2 (glutathione S-transferase mu 2)
- GSTM3 (glutathione S-transferase mu 3)
- GSTO1 (glutathione S-transferase omega 1)
- GSTO2 (glutathione S-transferase omega 2)
- GSTP1 (glutathione S-transferase pi 1)
- GSTT1 (glutathione S-transferase theta 1)
- HAGH (hydroxyacylglutathione hydrolase)
- HBA1 (hemoglobin subunit alpha 1)
- HBB (hemoglobin subunit beta)
- IPCEF1 (interaction protein for cytohesin exchange factors 1)
- LPO (lactoperoxidase)
- LTC4S (leukotriene C4 synthase)
- MAPDA (N6-Methyl-AMP deaminase)
- MB (myoglobin)
- MGST1 (microsomal glutathione S-transferase 1)
- MGST2 (microsomal glutathione S-transferase 2)
- MGST3 (microsomal glutathione S-transferase 3)
- MPO (myeloperoxidase)
- MTARC1 (mitochondrial amidoxime reducing component 1)
- MTARC2 (mitochondrial amidoxime reducing component 2)
- NOS3 (nitric oxide synthase 3)
- NQO1 (NAD(P)H quinone dehydrogenase 1)
- NXN (nucleoredoxin)
- PARK7 (Parkinsonism associated deglycase)
- PGP (phosphoglycolate phosphatase)
- PNKD (PNKD metallo-beta-lactamase domain containing)
- PRDX1 (peroxiredoxin 1)
- PRDX2 (peroxiredoxin 2)
- PRDX3 (peroxiredoxin 3)
- PRDX4 (peroxiredoxin 4)
- PRDX5 (peroxiredoxin 5)
- PRDX6 (peroxiredoxin 6)
- PRXL2A (peroxiredoxin like 2A)
- PTGES (prostaglandin E synthase)
- PTGS1 (prostaglandin-endoperoxide synthase 1)
- PTGS2 (prostaglandin-endoperoxide synthase 2)
- PXDN (peroxidasin)
- PXDNL (peroxidasin like)
- RDH11 (retinol dehydrogenase 11)
- RDH12 (retinol dehydrogenase 12)
- SELENOF (selenoprotein F)
- SELENOS (selenoprotein S)
- SELENOT (selenoprotein T)
- SESN1 (sestrin 1)
- SESN2 (sestrin 2)
- SLC11A1 (solute carrier family 11 member 1)
- SLC39A8 (solute carrier family 39 member 8)
- SOD1 (superoxide dismutase 1)
- SOD2 (superoxide dismutase 2)
- SOD3 (superoxide dismutase 3)
- SRXN1 (sulfiredoxin 1)
- SUCLA2 (succinate-CoA ligase ADP-forming subunit beta)
- SUCLG1 (succinate-CoA ligase GDP/ADP-forming subunit alpha)
- TP53INP1 (tumor protein p53 inducible nuclear protein 1)
- TPO (thyroid peroxidase)
- TST (thiosulfate sulfurtransferase)
- TXN (thioredoxin)
- TXNDC2 (thioredoxin domain containing 2)
- TXNRD1 (thioredoxin reductase 1)
- TXNRD2 (thioredoxin reductase 2)
- TXNRD3 (thioredoxin reductase 3)
- UBIAD1 (UbiA prenyltransferase domain containing 1)

Identifier: GO:1990748
Parent terms: is a cellular process; is a detoxification; part of cellular response to toxic substance
Child terms with annotated genes: cellular detoxification of nitrogen compound (6); cellular oxidant detoxification (79); toxic metabolite repair (7); cellular detoxification of aldehyde (14); cellular detoxification of metal ion (4)
